# Leukemia_Fernandez08_58genes

Organism: Homo sapiens
Source: GeneSigDB
Tissue: Leukemia
Study organism: Human
Platform: affy_U133Plus2
Source paper: PMID 18166798, Figure21

Figure 2. Supervised clustering of the B-CLL sequential samples  performed with the DNA-Chip Analyser (dChip) software and according to the 58 differentially expressed genes found in the microarray data analysis.

Genes (45):
- ABCB6 (ATP binding cassette subfamily B member 6 (LAN blood group))
- ACTL6A (actin like 6A)
- ACVR1B (activin A receptor type 1B)
- ADRB1 (adrenoceptor beta 1)
- ARFGAP3 (ARF GTPase activating protein 3)
- ATG5 (autophagy related 5)
- AURKB (aurora kinase B)
- C5orf22 (chromosome 5 open reading frame 22)
- CDC42EP4 (CDC42 effector protein 4)
- CHST3 (carbohydrate sulfotransferase 3)
- COL4A2 (collagen type IV alpha 2 chain)
- COX18 (cytochrome c oxidase assembly factor COX18)
- CPAP (centrosome assembly and centriole elongation protein)
- ESCO1 (establishment of sister chromatid cohesion N-acetyltransferase 1)
- ESR1 (estrogen receptor 1)
- FLNA (filamin A)
- FST (follistatin)
- GAA (alpha glucosidase)
- GALNT4 (polypeptide N-acetylgalactosaminyltransferase 4)
- GET1 (guided entry of tail-anchored proteins factor 1)
- GPHB5 (glycoprotein hormone subunit beta 5)
- HS3ST3B1 (heparan sulfate-glucosamine 3-sulfotransferase 3B1)
- JRKL (JRK like)
- LGI4 (leucine rich repeat LGI family member 4)
- LILRA5 (leukocyte immunoglobulin like receptor A5)
- LNPK (lunapark, ER junction formation factor)
- MAPK12 (mitogen-activated protein kinase 12)
- MCM4 (minichromosome maintenance complex component 4)
- OGG1 (8-oxoguanine DNA glycosylase)
- PIGK (phosphatidylinositol glycan anchor biosynthesis class K)
- PIGN (phosphatidylinositol glycan anchor biosynthesis class N)
- PLCB2 (phospholipase C beta 2)
- PRAM1 (PML-RARA regulated adaptor molecule 1)
- RAPGEF1 (Rap guanine nucleotide exchange factor 1)
- RAPGEF2 (Rap guanine nucleotide exchange factor 2)
- SEC14L4 (SEC14 like lipid binding 4)
- SGSH (N-sulfoglucosamine sulfohydrolase)
- SLC6A6 (solute carrier family 6 member 6)
- SLCO4A1 (solute carrier organic anion transporter family member 4A1)
- SMURF2 (SMAD specific E3 ubiquitin protein ligase 2)
- SRF (serum response factor)
- STX6 (syntaxin 6)
- TRPV5 (transient receptor potential cation channel subfamily V member 5)
- ZNF396 (zinc finger protein 396)
- ZNF592 (zinc finger protein 592)
